# DNA recombinase disassembly

Organism: Xenopus laevis
Source: Gene Ontology annotations
Aspect: biological process
Evidence codes: ISS sequence or structural similarity

The disaggregation of a DNA recombinase complex into its constituent strand exchange proteins (recombinases).

Genes annotated directly (1):
- fignl1.L (fidgetin-like 1 L homeolog): acts upstream of or within, ISS

Identifier: GO:1990986
Parent terms: is a protein-DNA complex disassembly
